Bone
Mus musculus, miEAA, TransmiR Tissues precursor

microRNAs (630):
mmu-mir-759, mmu-mir-6939, mmu-mir-3084-1, mmu-mir-7065, mmu-mir-8102, mmu-mir-6418, mmu-mir-7231, mmu-mir-31, mmu-mir-3066, mmu-mir-5134, mmu-mir-7061, mmu-mir-26a-1, mmu-mir-876, mmu-mir-6922, mmu-mir-5128, mmu-mir-19b-1, mmu-mir-6959, mmu-mir-7653, mmu-mir-3572, mmu-mir-324, mmu-mir-7117, mmu-mir-15b, mmu-mir-1966, mmu-mir-1843a, mmu-mir-132,
mmu-mir-107, mmu-mir-326, mmu-mir-708, mmu-mir-7091, mmu-mir-15a, mmu-mir-12203, mmu-mir-149, mmu-mir-3473e, mmu-mir-6407, mmu-mir-7667, mmu-mir-7681, mmu-mir-129-2, mmu-mir-6924, mmu-mir-12188, mmu-mir-702, mmu-mir-5710, mmu-mir-6903, mmu-mir-6911, mmu-mir-106b, mmu-mir-9769, mmu-mir-7687, mmu-mir-6541, mmu-mir-6940, mmu-mir-1947, mmu-mir-6970,
mmu-mir-1839, mmu-mir-6960, mmu-mir-6365, mmu-mir-7051, mmu-mir-92a-1, mmu-mir-1b, mmu-mir-12194, mmu-mir-2137, mmu-mir-3074-2, mmu-mir-6546, mmu-mir-7041, mmu-mir-339, mmu-mir-6933, mmu-mir-872, mmu-mir-7030, mmu-mir-7049, mmu-mir-140, mmu-mir-879, mmu-mir-125b-1, mmu-mir-6400, mmu-mir-3547, mmu-mir-3075, mmu-mir-3091, mmu-mir-7044, mmu-mir-425,
mmu-mir-193b, mmu-mir-6967-1, mmu-mir-6915, mmu-mir-199a-2, mmu-mir-6967-2, mmu-mir-540, mmu-mir-5046, mmu-mir-491, mmu-mir-5129, mmu-mir-7057, mmu-mir-3084-2, mmu-mir-145a, mmu-mir-335, mmu-mir-7020, mmu-mir-1932, mmu-mir-6963, mmu-mir-147, mmu-mir-1930, mmu-mir-8094, mmu-mir-1942, mmu-mir-704, mmu-mir-687, mmu-mir-7002, mmu-mir-6999, mmu-mir-1967,
mmu-mir-1904, mmu-mir-1983, mmu-mir-1893, mmu-mir-24-1, mmu-mir-351, mmu-mir-5112, mmu-mir-8112, mmu-mir-7046, mmu-mir-7084, mmu-mir-12191, mmu-mir-155, mmu-mir-93, mmu-mir-676, mmu-mir-7037, mmu-mir-7071, mmu-mir-12197, mmu-mir-671, mmu-mir-1969, mmu-mir-7240, mmu-mir-6351, mmu-mir-101a, mmu-mir-546, mmu-mir-26b, mmu-mir-6898, mmu-mir-6371,
mmu-mir-7235, mmu-mir-33, mmu-mir-190b, mmu-mir-1951, mmu-mir-6990, mmu-mir-8120, mmu-mir-219a-2, mmu-mir-6964, mmu-mir-1949, mmu-mir-337, mmu-mir-698, mmu-mir-6965, mmu-mir-686, mmu-mir-5619, mmu-mir-150, mmu-mir-16-2, mmu-mir-1291, mmu-mir-574, mmu-mir-12192, mmu-mir-378a, mmu-mir-199a-1, mmu-mir-103-1, mmu-mir-7225, mmu-mir-3473a, mmu-mir-7038,
mmu-mir-1970c, mmu-mir-6899, mmu-mir-7052, mmu-mir-1970b, mmu-mir-7092, mmu-mir-6993, mmu-mir-3569, mmu-mir-7067, mmu-mir-8093, mmu-mir-6910, mmu-mir-3960, mmu-mir-7079, mmu-mir-423, mmu-mir-7663, mmu-mir-153, mmu-mir-1306, mmu-mir-183, mmu-mir-6345, mmu-mir-568, mmu-mir-6991, mmu-mir-7083, mmu-mir-6987, mmu-mir-6921, mmu-mir-7023, mmu-mir-7237,
mmu-mir-122b, mmu-mir-762, mmu-mir-7664, mmu-mir-7000, mmu-mir-7688, mmu-mir-7658, mmu-mir-7656, mmu-mir-692-2, mmu-mir-7043, mmu-mir-7647, mmu-mir-206, mmu-mir-1964, mmu-mir-6516, mmu-let-7a-1, mmu-mir-6979, mmu-mir-6986, mmu-mir-190a, mmu-mir-7650, mmu-mir-12187, mmu-mir-6930, mmu-mir-138-2, mmu-mir-7039, mmu-mir-7671, mmu-mir-3102, mmu-mir-6956,
mmu-mir-1892, mmu-mir-5133, mmu-mir-18a, mmu-mir-25, mmu-mir-6913, mmu-mir-6981, mmu-mir-322, mmu-mir-6926, mmu-mir-7233, mmu-mir-6402, mmu-mir-3535, mmu-mir-7055, mmu-mir-688, mmu-mir-5113, mmu-mir-7089, mmu-mir-7064, mmu-mir-210, mmu-mir-12180, mmu-mir-12178, mmu-mir-1198, mmu-mir-7042, mmu-mir-5615-1, mmu-mir-5136, mmu-let-7a-2, mmu-mir-6399,
mmu-mir-22, mmu-mir-6968, mmu-mir-20a, mmu-mir-1981, mmu-mir-8116, mmu-mir-706, mmu-mir-3088, mmu-mir-6537, mmu-mir-6896, mmu-mir-6916, mmu-mir-135b, mmu-mir-1929, mmu-mir-1950, mmu-mir-3966, mmu-mir-148b, mmu-mir-6923, mmu-mir-6982, mmu-mir-7668, mmu-mir-8114, mmu-mir-3473d, mmu-mir-7040, mmu-mir-5125, mmu-mir-497a, mmu-mir-219c, mmu-mir-7672,
mmu-mir-6935, mmu-mir-8103, mmu-mir-7651, mmu-mir-3113, mmu-mir-99b, mmu-mir-196b, mmu-mir-6927, mmu-mir-1958, mmu-mir-1249, mmu-let-7b, mmu-mir-7014, mmu-mir-1271, mmu-mir-21a, mmu-mir-3083b, mmu-mir-450a-2, mmu-mir-2861, mmu-mir-5131, mmu-mir-6950, mmu-mir-7050, mmu-mir-3082, mmu-mir-338, mmu-mir-3473c, mmu-mir-103-2, mmu-mir-6909, mmu-mir-3971,
mmu-mir-5110, mmu-mir-8107, mmu-mir-207, mmu-mir-7659, mmu-mir-7011, mmu-mir-1199, mmu-mir-503, mmu-mir-6925, mmu-mir-455, mmu-mir-665, mmu-mir-5124a, mmu-mir-5624, mmu-mir-3473f, mmu-mir-3081, mmu-mir-8092, mmu-mir-3112, mmu-mir-7047, mmu-mir-101b, mmu-mir-331, mmu-mir-678, mmu-let-7g, mmu-mir-30d, mmu-mir-130a, mmu-mir-1894, mmu-mir-1941,
mmu-mir-701, mmu-mir-7078, mmu-mir-763, mmu-mir-6932, mmu-mir-7665, mmu-mir-5121, mmu-mir-6962, mmu-mir-343, mmu-mir-12186, mmu-let-7f-1, mmu-mir-7087, mmu-mir-361, mmu-mir-669n, mmu-mir-3094, mmu-mir-6977, mmu-mir-3618, mmu-mir-182, mmu-mir-802, mmu-mir-7674, mmu-mir-28c, mmu-mir-320, mmu-mir-5123, mmu-mir-29c, mmu-mir-7001, mmu-mir-6985,
mmu-mir-499, mmu-mir-5100, mmu-mir-1948, mmu-mir-5130, mmu-mir-1927, mmu-mir-125b-2, mmu-mir-3101, mmu-mir-3086, mmu-mir-6980, mmu-mir-5616, mmu-mir-5103, mmu-mir-12196, mmu-mir-6391, mmu-mir-7661, mmu-mir-6943, mmu-mir-7025, mmu-mir-3154, mmu-mir-3064, mmu-mir-695, mmu-mir-421, mmu-mir-345, mmu-mir-1955, mmu-mir-30a, mmu-mir-7073, mmu-mir-6992,
mmu-mir-7219, mmu-mir-5621, mmu-mir-6908, mmu-mir-6901, mmu-mir-196a-1, mmu-mir-8100, mmu-mir-32, mmu-mir-7669, mmu-mir-129-1, mmu-mir-7666, mmu-mir-6346, mmu-mir-6928, mmu-mir-6352, mmu-mir-694, mmu-mir-3473g, mmu-mir-5620, mmu-mir-1902, mmu-mir-450b, mmu-mir-3057, mmu-mir-3062, mmu-mir-23a, mmu-mir-7033, mmu-let-7f-2, mmu-mir-7212, mmu-mir-677,
mmu-mir-1956, mmu-mir-3071, mmu-mir-7090, mmu-mir-7657, mmu-mir-7654, mmu-mir-126b, mmu-mir-6907, mmu-mir-761, mmu-mir-5107, mmu-let-7e, mmu-mir-7652, mmu-mir-7036b, mmu-mir-3076, mmu-mir-8111, mmu-mir-5098, mmu-mir-12185, mmu-mir-6994, mmu-mir-1668, mmu-mir-8108, mmu-mir-6996, mmu-mir-133b, mmu-mir-6975, mmu-mir-5104b, mmu-mir-5618, mmu-mir-6897,
mmu-mir-8105, mmu-mir-203, mmu-mir-6931, mmu-mir-693, mmu-mir-6929, mmu-mir-5627, mmu-mir-7093, mmu-mir-7068, mmu-mir-684-2, mmu-mir-1946b, mmu-mir-211, mmu-mir-6978, mmu-mir-7054, mmu-mir-7017, mmu-mir-8097, mmu-mir-6984, mmu-mir-24-2, mmu-mir-7081, mmu-mir-12202, mmu-mir-450a-1, mmu-mir-8101, mmu-mir-719, mmu-mir-6353, mmu-mir-3061, mmu-mir-6919,
mmu-let-7c-2, mmu-mir-6998, mmu-mir-5132, mmu-mir-3068, mmu-mir-760, mmu-mir-5116, mmu-mir-7678, mmu-mir-374b, mmu-mir-6938, mmu-mir-143, mmu-mir-7008, mmu-mir-7006, mmu-mir-7082, mmu-mir-7655, mmu-mir-1191b, mmu-mir-709, mmu-mir-1903, mmu-mir-3100, mmu-mir-34c, mmu-mir-6406, mmu-mir-652, mmu-mir-7048, mmu-mir-186, mmu-mir-1900, mmu-mir-98,
mmu-mir-7116, mmu-mir-12198, mmu-mir-877, mmu-mir-1938, mmu-mir-5625, mmu-mir-7028, mmu-mir-128-1, mmu-mir-3109, mmu-mir-7074, mmu-mir-1931, mmu-mir-5135, mmu-mir-7118, mmu-mir-26a-2, mmu-mir-7024, mmu-mir-5101, mmu-mir-6769b, mmu-mir-692-3, mmu-mir-5114, mmu-mir-196a-2, mmu-mir-697, mmu-mir-203b, mmu-mir-1945, mmu-mir-7070, mmu-mir-30c-1, mmu-mir-6905,
mmu-mir-6942, mmu-mir-146b, mmu-mir-9718, mmu-mir-30e, mmu-mir-6937, mmu-mir-692-1, mmu-mir-7119, mmu-mir-19a, mmu-mir-1907, mmu-mir-6398, mmu-mir-7648, mmu-mir-5709, mmu-mir-6900, mmu-mir-27a, mmu-mir-7053, mmu-mir-1960, mmu-mir-7677, mmu-let-7i, mmu-mir-6945, mmu-mir-7682, mmu-mir-7036a, mmu-mir-17, mmu-mir-125a, mmu-mir-6954, mmu-mir-1898,
mmu-mir-7009, mmu-mir-12182, mmu-mir-3092, mmu-mir-1982, mmu-mir-34b, mmu-mir-7675, mmu-mir-96, mmu-mir-342, mmu-mir-7227, mmu-mir-101c, mmu-mir-1934, mmu-mir-185, mmu-mir-7045, mmu-mir-718, mmu-mir-6976, mmu-mir-6971, mmu-mir-744, mmu-mir-151, mmu-mir-16-1, mmu-mir-6952, mmu-mir-1962, mmu-mir-193a, mmu-mir-8098, mmu-mir-6966, mmu-mir-7085,
mmu-mir-7075, mmu-mir-6374, mmu-mir-7236, mmu-mir-6920, mmu-mir-199b, mmu-mir-5617, mmu-mir-7069, mmu-mir-3069, mmu-mir-6904, mmu-mir-7021, mmu-mir-7031, mmu-mir-6403, mmu-mir-6394, mmu-mir-6409, mmu-mir-301a, mmu-mir-7578, mmu-mir-375, mmu-mir-7012, mmu-mir-350, mmu-mir-139, mmu-mir-5623, mmu-mir-365-2, mmu-mir-191, mmu-mir-7115, mmu-mir-5622,
mmu-mir-6914, mmu-mir-7027, mmu-mir-705, mmu-mir-6997, mmu-mir-6917, mmu-mir-7034, mmu-mir-219a-1, mmu-mir-6410, mmu-mir-7670, mmu-mir-6359, mmu-mir-100, mmu-mir-6955, mmu-mir-8109, mmu-mir-3103, mmu-mir-7015, mmu-mir-27b, mmu-mir-6539, mmu-mir-6988, mmu-mir-29b-2, mmu-mir-6347, mmu-mir-8106, mmu-mir-3474, mmu-mir-3095, mmu-mir-542, mmu-mir-21c,
mmu-mir-483, mmu-mir-7646, mmu-mir-7063, mmu-mir-1933, mmu-mir-5122, mmu-mir-6958, mmu-mir-12201, mmu-mir-7016, mmu-mir-214, mmu-mir-6387, mmu-mir-195a, mmu-mir-7018, mmu-mir-7003, mmu-mir-12193, mmu-mir-7a-1, mmu-mir-6947, mmu-mir-1192, mmu-mir-7680, mmu-mir-707, mmu-mir-6392, mmu-mir-3098, mmu-mir-6236, mmu-mir-7029, mmu-mir-6946, mmu-mir-7077,
mmu-mir-7b, mmu-mir-212, mmu-mir-6366, mmu-mir-92b, mmu-mir-7080, mmu-mir-6951, mmu-mir-1936, mmu-mir-28a, mmu-mir-6948, mmu-mir-6912, mmu-mir-484, mmu-mir-6902, mmu-mir-7026, mmu-mir-664, mmu-mir-3077, mmu-mir-7019, mmu-mir-7220, mmu-mir-3087, mmu-mir-721, mmu-mir-3097, mmu-mir-6397, mmu-mir-7088, mmu-mir-497b, mmu-mir-8095, mmu-mir-8090,
mmu-mir-7210, mmu-mir-23b, mmu-mir-6936, mmu-mir-12205, mmu-mir-670
